Organism: Homo sapiens
Source: DGIdb

Targets (4):
- EML4 (EMAP like 4): JAX-CKB
- IGF1R (insulin like growth factor 1 receptor): inhibitor; GuideToPharmacology
- ALK (ALK receptor tyrosine kinase): inhibitor; CIViC, GuideToPharmacology, JAX-CKB
- ROS1 (ROS proto-oncogene 1, receptor tyrosine kinase): CIViC

Compound: AZD3463
